# deoxyribonucleoside diphosphate metabolic process

Organism: Homo sapiens
Source: Harmonizome dataset GO Biological Process Annotations
Set type: biological process
Association: gene-biological process associations from curated gene annotations
Measurement: association by literature curation

The chemical reactions and pathways involving a deoxyribonucleoside diphosphate, a compound consisting of a nucleobase linked to a deoxyribose sugar esterified with diphosphate on the sugar. (Gene Ontology, GO_0009186)

Genes (9):
- RRM2 (ribonucleotide reductase regulatory subunit M2)
- GUK1 (guanylate kinase 1)
- AK5 (adenylate kinase 5)
- RRM2B (ribonucleotide reductase regulatory TP53 inducible subunit M2B)
- NUDT18 (nudix hydrolase 18)
- CMPK2 (cytidine/uridine monophosphate kinase 2)
- DTYMK (deoxythymidylate kinase)
- CMPK1 (cytidine/uridine monophosphate kinase 1)
- AK9 (adenylate kinase 9)

Link: http://amigo.geneontology.org/amigo/term/GO:0009186
